Transcription factor: TP53 (tumor protein p53)
Species: Homo sapiens
Database: ChEA3 tissue library, all tissues
Content: genes co-expressed with the factor in samples of this tissue

Co-expressed genes (300):
RPL27, MRPS12, MCM5, RPL18A, DDX54, MEA1, CHCHD10, MRPS16, RP11-166B14.1, SNRPA, TRIM28, CCHCR1, ELP5, TRIP6, DNPH1, PRMT1, H2AX, PRPF19, PFAS, LRRC61, MCM7, WDR18, NPM3, DCXR, AURKB,
NCLN, SMO, POLD2, HMX1, MCM2, STRA13, MCM3, MYBBP1A, SNRPB, RNASEH2A, SENP3, IMPDH2, SHMT2, SRM, ATIC, HSPBP1, EIF5A, MCM4, MYBL2, RCC2, PTBP1, HSD17B10, TYMS, AHCY, ALDH16A1,
NCAPD2, DPH2, RPL29, APEX1, CAD, TCF3, PAICS, PSENEN, SPOUT1, MTHFD1, RPL18, ALYREF, NAA10, PHGDH, POLD1, LMNB2, TYSND1, LRRC75A, SLC25A10, LSM2, EIF3I, PRMT7, PKMYT1, TTLL12, LMNB1,
CENPM, HNRNPAB, SPINDOC, CDT1, ATP5MC2, CDCA5, FEN1, BANF1, RCC1, TRIM60P18, PPIA, FOXM1, GRWD1, HNRNPF, STOML2, CLN6, UNG, GEMIN4, SIVA1, ACTB, E2F1, RFXANK, RPL10A, IFRD2, SPC24,
RRP9, TK1, TMEM250, PARP1, ZNF219, NME2, CDC20, FBL, PA2G4, CDC6, PHB1, CCT7, NUP62, CCNF, KIFC1, XRCC5, MIF, NUTF2, RAVER1, ELAC2, ADRA2C, G3BP1, RRP1B, MRPL4, HMGA1,
RPS10, MRPL12, GAPDH, SLC29A1, SEPHS1, KIF22, REXO4, EPHB4, HNRNPL, CLPP, RRP1, RPL10, ZSCAN10, GINS1, NOLC1, HCFC1, RPS2, PLK1, SF3B4, TSR1, UBL7, TBX1, AHSA1, HAUS7, RAB34,
XRCC6, ILF3, DDX39A, PRELID1, RPS3, MCRS1, NME1-NME2, MRPL37, LIG1, CDC123, PGAM5, INCENP, BIRC5, NONO, FANCI, NME1, RPL8, LDHB, GATAD2A, C1QBP, GINS2, CTPS1, SLC25A1, HNRNPA1, APRT,
EDF1, RAN, RPS15, CCT3, CENPW, KHSRP, UFSP1, WDR5, HNRNPD, RPL3, TUBG1, SLC7A3, SAMD1, DPP3, SLC25A6, NCAPG2, DHX37, PHC1, HSPD1, NPM1, POC1A, SMARCC1, SF3B3, U2AF2, NUDT1,
NOB1, PCNA, RP11-22C11.1, IPO4, ZMYND19, MTA2, MTFP1, TACC3, LSM4, NACC1, NHP2, CASP2, NUDT22, YWHAE, LIN28A, HINT2, TRMT112, NDUFS8, SSRP1, ADISSP, FUS, SMPDL3B, MRPS27, SRSF2, NUSAP1,
ESPL1, DHFR, CHTF18, PKN3, RPA1, VRTN, MRPS2, TTF2, CDCA7, EEF2, PSMB4, RPL12, RPLP0, ISYNA1, TUBB, RNF181, HASPIN, MSH2, SF3A2, DRG2, DTYMK, BAX, INTS5, TARBP2, RPS9,
HNRNPM, PPP1R35, ERH, TKT, TGIF2, LETM1, FANCD2, KHDRBS1, SLC1A5, POLR2E, RRS1, SLC33A2, MAD2L2, NKX2-8, DEK, SMARCD1, PGAM1, PES1, IQGAP3, EIF4EBP1, CBX2, WDR46, SUV39H1, HMGB2, CCT6A,
CDCA8, SRRT, DTL, RFC3, AURKAIP1, RUVBL1, EIF2S3, STIP1, SSNA1, SNRPD3, SLC7A1, POLA2, UHRF1, KRT18P55, GIGYF1, PHB2, HNRNPC, PFN1, RPUSD1, LSM12, EPHA1, EIF3B, TONSL, AKT1S1, PYCR1
